Organism: Homo sapiens
Source: Human Reference Atlas ASCT+B tables
Organ: allen brain
References: Siletti, Kimberly et al. 2022. "Transcriptomic diversity of cell types across the adult human brain." bioRxiv. https://doi.org/10.1101/2022.10.12.511898; https://doi.org/10.1101/2022.10.12.511898

Gene markers (3):
EMX2 LEF1 TFAP2B

Cell type: Splat_357, allen brain
Located in: midbrain (mesencephalon)
